Disease: spermatogenic failure 12
Species: Homo sapiens
Database: Rat Genome Database disease ontology annotations
Description: A spermatogenic failure that is characterized by autosomal dominant inheritance of azoospermia or severe oligoasthenoteratozoospermia and in some cases a Sertolic cell-only phenotype that has material basis in heterozygous mutation in the NANOS1 gene on chromosome 10q26.
Identifier: DOID:0070171
Synonyms: NANOS1-RELATED DISORDER; SPGF12
Parent terms: is a autosomal dominant disease; is a spermatogenic failure
Evidence codes: IAGP association of genotype and phenotype

Genes annotated directly (1):
- NANOS1 (nanos C2HC-type zinc finger 1): IAGP from OMIM; IAGP from ClinVar PMID:25741868
